waldenstrom
Homo sapiens, Harmonizome dataset GeneRIF Biological Term Annotations

Set type: biological term
Association: gene-biological term associations from literature-supported statements describing functions of genes
Measurement: association by literature curation

Genes (15):
- VWF (von Willebrand factor)
- MIR206 (microRNA 206)
- ARID1B (AT-rich interaction domain 1B)
- MYD88 (MYD88 innate immune signal transduction adaptor)
- HAS1 (hyaluronan synthase 1)
- STOML2 (stomatin like 2)
- IL6 (interleukin 6)
- SRC (SRC proto-oncogene, non-receptor tyrosine kinase)
- CD70 (CD70 molecule)
- CXCR4 (C-X-C motif chemokine receptor 4)
- TNFSF13B (TNF superfamily member 13b)
- ITGA4 (integrin subunit alpha 4)
- IL21 (interleukin 21)
- MIR93 (microRNA 93)
- CXCL12 (C-X-C motif chemokine ligand 12)
